Organism: Homo sapiens
Source: Enrichr library HuBMAP ASCT plus B augmented w RNAseq Coexpression
Set type: marker genes of a cell type
Resource: https://hubmapconsortium.github.io/ccf-asct-reporter/

Genes (100):
ACTL6B ADGRA1 AMER2 ASTN1 ATP2B3 C11orf87 CA10 CACNA1B CADM2 CCDC177 CELF3 CELF4 CHRNA4 CLVS2 CNTN2 CNTN5 CNTNAP4 CNTNAP5 CTNNA2 CTNND2 DACH2 DCC DCX ELAVL3 ELAVL4
ERC2 FSTL5 GABRG2 GAD2 GAP43 GDAP1L1 GLRA2 GPR149 GRIA2 GRM1 GRM3 GRM5 HCRTR2 HMGCLL1 HTR5A KCNB2 KCNIP1 KCNQ2 KLHL1 LRRC3B LRRC4C LRRTM1 LRRTM3 LY6H MMD2
NCAN NELL1 NEUROD6 NKAIN2 NOL4 NRG3 NRXN1 NXPH1 OLFM3 OPCML PAK5 PCDH8 PLPPR1 PPFIA2 PSD2 PTPN5 RAB3C RALYL RBFOX1 RGS8 RIT2 SCN2A SCRT1 SH3GL2 SLC17A6
SLC32A1 SLITRK1 SLITRK3 SNAP25 SNAP91 SPHKAP SRRM4 ST8SIA3 STMN2 STMN4 SYP SYT4 TAC1 TAGLN3 TCEAL5 TMEFF2 TMEM151B TMEM179 TMEM196 TRAPPC13P1 TTBK1 UNC79 VSTM2A VWC2L ZCCHC12

Set: Inh L5-6 Sst Fbn2 (id:332)
